GO term: modulation of chemical synaptic transmission
Species: Homo sapiens
Database: Gene Ontology annotations
Description: Any process that modulates the frequency or amplitude of synaptic transmission, the process of communication from a neuron to a target (neuron, muscle, or secretory cell) across a synapse. Amplitude, in this case, refers to the change in postsynaptic membrane potential due to a single instance of synaptic transmission.
Identifier: GO:0050804
Synonyms: regulation of chemical synaptic transmission; regulation of synaptic transmission
Parent terms: is a regulation of trans-synaptic signaling
Regulates: regulates chemical synaptic transmission
Child terms with annotated genes: regulation of synaptic transmission, cholinergic (11); regulation of synaptic transmission, dopaminergic (9); regulation of synaptic transmission, GABAergic (35); regulation of neurotransmitter secretion (79); regulation of synaptic plasticity (192); negative regulation of synaptic transmission (44); positive regulation of synaptic transmission (136); regulation of synaptic transmission, glutamatergic (70); rhythmic synaptic transmission (2); regulation of synaptic activity (4); regulation of synaptic transmission, glycinergic (2); modulation of excitatory postsynaptic potential (49); regulation of modification of synapse structure, modulating synaptic transmission (2); postsynaptic modulation of chemical synaptic transmission (33); presynaptic modulation of chemical synaptic transmission (41); regulation of translation at synapse, modulating synaptic transmission (6); trans-synaptic signaling, modulating synaptic transmission (21); regulation of spontaneous synaptic transmission (6); regulation of trans-synaptic signaling by BDNF, modulating synaptic transmission (2); regulation of trans-synaptic signaling by endocannabinoid, modulating synaptic transmission (2); regulation of neuromuscular synaptic transmission (3)
Aspect: biological process
Further genes annotated only to more specific terms: 377
Evidence codes: IBA biological aspect of ancestor; IDA direct assay; IEA electronic annotation; IMP mutant phenotype; ISS sequence or structural similarity

Genes annotated directly (17):
- CX3CR1 (C-X3-C motif chemokine receptor 1): involved in, ISS (occurs in hippocampal pyramidal neuron; occurs in infant stage; occurs in microglial cell; occurs in adult organism); IEA
- BCR (BCR activator of RhoGEF and GTPase): involved in, ISS; IBA; IEA
- EIF4EBP2 (eukaryotic translation initiation factor 4E binding protein 2): involved in, ISS; IEA
- IQSEC2 (IQ motif and Sec7 domain ArfGEF 2): involved in, IDA (occurs in Schaffer collateral - CA1 synapse) PMID:27009485; IMP (occurs in Schaffer collateral - CA1 synapse) PMID:27009485; IBA
- ARC (activity regulated cytoskeleton associated protein): involved in, IEA; ISS
- CACNA1A (calcium voltage-gated channel subunit alpha1 A): involved in, IDA (part of response to amyloid-beta; occurs in hippocampal formation) PMID:23376566
- NLGN4X (neuroligin 4 X-linked): involved in, IDA PMID:31257103; IMP PMID:31257103
- CDKL5 (cyclin dependent kinase like 5): involved in, IDA (occurs in glutamatergic synapse; occurs in cerebral cortex) PMID:22922712; IDA (occurs in glutamatergic synapse; occurs in hippocampal formation) PMID:22922712; IMP (occurs in glutamatergic synapse; occurs in cerebral cortex) PMID:22922712; IMP (occurs in glutamatergic synapse; occurs in hippocampal formation) PMID:22922712
- CACNA1B (calcium voltage-gated channel subunit alpha1 B): involved in, IDA (part of response to amyloid-beta; occurs in hippocampal formation) PMID:23376566
- SLC4A8 (solute carrier family 4 member 8): acts upstream of or within, ISS (occurs in hippocampal pyramidal neuron; occurs in hippocampal formation)
- NLGN1 (neuroligin 1): involved in, ISS (occurs in hippocampal formation)
- GRIK2 (glutamate ionotropic receptor kainate type subunit 2): involved in, IDA PMID:15537878; IBA
- NRG3 (neuregulin 3): involved in, IDA (occurs in glutamatergic synapse; occurs in neocortex) PMID:29114105; IMP (occurs in glutamatergic synapse; occurs in neocortex) PMID:29114105
- NLGN3 (neuroligin 3): involved in, ISS; IBA
- ABR (ABR activator of RhoGEF and GTPase): involved in, ISS; IBA
- PXK (PX domain containing serine/threonine kinase like): involved in, ISS; IBA; IEA
- RELN (reelin): involved in, ISS; IEA

Genes annotated directly: involved in, IBA (25):
- GRIA4 (glutamate ionotropic receptor AMPA type subunit 4)
- GRIK3 (glutamate ionotropic receptor kainate type subunit 3)
- GRIK1 (glutamate ionotropic receptor kainate type subunit 1)
- GRIN3A (glutamate ionotropic receptor NMDA type subunit 3A)
- BDNF (brain derived neurotrophic factor)
- CPLX3 (complexin 3)
- GRIN3B (glutamate ionotropic receptor NMDA type subunit 3B)
- NTF3 (neurotrophin 3)
- DLGAP4 (DLG associated protein 4)
- CPLX1 (complexin 1)
- GRIK5 (glutamate ionotropic receptor kainate type subunit 5)
- GRIA3 (glutamate ionotropic receptor AMPA type subunit 3)
- LRRC4 (leucine rich repeat containing 4)
- DLGAP1 (DLG associated protein 1)
- NXPH2 (neurexophilin 2)
- GRIK4 (glutamate ionotropic receptor kainate type subunit 4)
- NTF4 (neurotrophin 4)
- GRIA2 (glutamate ionotropic receptor AMPA type subunit 2)
- DLGAP2 (DLG associated protein 2)
- CPLX4 (complexin 4)
- GRID2 (glutamate ionotropic receptor delta type subunit 2)
- NXPH3 (neurexophilin 3)
- GRID1 (glutamate ionotropic receptor delta type subunit 1)
- CPLX2 (complexin 2)
- NGF (nerve growth factor)

Genes annotated directly: involved in, IEA (58):
- GRM3 (glutamate metabotropic receptor 3)
- DGKE (diacylglycerol kinase epsilon)
- SYNGR1 (synaptogyrin 1)
- ITGB1 (integrin subunit beta 1)
- PFN2 (profilin 2)
- PRKAR1B (protein kinase cAMP-dependent type I regulatory subunit beta)
- VPS35 (VPS35 retromer complex component)
- ARHGAP44 (Rho GTPase activating protein 44)
- PFN1 (profilin 1)
- GRIN2C (glutamate ionotropic receptor NMDA type subunit 2C)
- CFL1 (cofilin 1)
- EPHB1 (EPH receptor B1)
- GLRA2 (glycine receptor alpha 2)
- PTPRS (protein tyrosine phosphatase receptor type S)
- PTN (pleiotrophin)
- LRFN2 (leucine rich repeat and fibronectin type III domain containing 2)
- GABRR1 (gamma-aminobutyric acid type A receptor subunit rho1)
- SLC6A6 (solute carrier family 6 member 6)
- CAMKV (CaM kinase like vesicle associated)
- RGS14 (regulator of G protein signaling 14)
- TNF (tumor necrosis factor)
- CHRNA7 (cholinergic receptor nicotinic alpha 7 subunit)
- PACSIN2 (protein kinase C and casein kinase substrate in neurons 2)
- STX3 (syntaxin 3)
- STAU1 (staufen double-stranded RNA binding protein 1)
- STAT3 (signal transducer and activator of transcription 3)
- SYNGAP1 (synaptic Ras GTPase activating protein 1)
- NPTN (neuroplastin)
- SYP (synaptophysin)
- PCDH8 (protocadherin 8)
- WNT3A (Wnt family member 3A)
- UBE2I (ubiquitin conjugating enzyme E2 I)
- AKAP7 (A-kinase anchoring protein 7)
- RTN4 (reticulon 4)
- FYN (FYN proto-oncogene, Src family tyrosine kinase)
- JAK2 (Janus kinase 2)
- TNR (tenascin R)
- ADCY1 (adenylate cyclase 1)
- RPS6KB1 (ribosomal protein S6 kinase B1)
- CNTNAP4 (contactin associated protein family member 4)
- NTNG1 (netrin G1)
- PRKAR2B (protein kinase cAMP-dependent type II regulatory subunit beta)
- MAPK3 (mitogen-activated protein kinase 3)
- GNAI2 (G protein subunit alpha i2)
- GPER1 (G protein-coupled estrogen receptor 1)
- PLPPR4 (phospholipid phosphatase related 4)
- P2RX3 (purinergic receptor P2X 3)
- NTNG2 (netrin G2)
- CDH11 (cadherin 11)
- MAPK9 (mitogen-activated protein kinase 9)
- LRRK2 (leucine rich repeat kinase 2)
- PAFAH1B1 (platelet activating factor acetylhydrolase 1b regulatory subunit 1)
- EPHA7 (EPH receptor A7)
- SHANK1 (SH3 and multiple ankyrin repeat domains 1)
- BAIAP3 (BAI1 associated protein 3)
- GRIN2A (glutamate ionotropic receptor NMDA type subunit 2A)
- BACE1 (beta-secretase 1)
- UBE3A (ubiquitin protein ligase E3A)

Genes annotated directly: involved in, IBA; IEA (8):
PRKN, LRRC4C, NXPH4, DLGAP3, NXPH1, GRIA1, BTBD9, ARRB2

Genes annotated directly: involved in, ISS (4):
- NLGN2 (neuroligin 2)
- BSN (bassoon presynaptic cytomatrix protein)
- LRP8 (LDL receptor related protein 8)
- PPP3CA (protein phosphatase 3 catalytic subunit alpha)
